Organism: Mus musculus (genes given as human orthologs)
Source: Harmonizome dataset MPO Gene-Phenotype Associations
Set type: phenotype
Association: gene-phenotype associations from phenotyping studies of knockout mice
Measurement: association by various assays depending on phenotype

Genes (27):
PLA2G6, ST8SIA2, DISC1, PDE1B, ADRA1B, CHRNA4, ERC2, LSAMP, HTT, SLC6A3, PTPRF, GRIA1, FMR1, ADCYAP1, DRD3, HTR5A, OPHN1, PFN2, EYA3, CKB, CNR1, SH3KBP1, NPAS3, S100A1, P2RX5,
CLOCK, GRIN1

Gene set: increased exploration in new environment
greater amount of time spent investigating new location (Mammalian Phenotype Ontology, MP_0001415)
Link: http://www.informatics.jax.org/searches/Phat.cgi?id=MP:0001415
